# positive regulation of colon smooth muscle contraction

Organism: Mus musculus
Source: Gene Ontology annotations
Aspect: biological process
Evidence codes: IEA electronic annotation; ISO sequence orthology

Any process that activates or increases the frequency, rate or extent of colon smooth muscle contraction.

Genes annotated directly (2):
- Ptger3 (prostaglandin E receptor 3 (subtype EP3)): involved in, ISO
- Kit (Kit proto-oncogene receptor tyrosine kinase): involved in, ISO; IEA

Identifier: GO:1904343
Synonyms: up regulation of colon smooth muscle contraction; up-regulation of colon smooth muscle contraction; upregulation of colon smooth muscle contraction
Parent terms: is a positive regulation of gastro-intestinal system smooth muscle contraction; is a regulation of colon smooth muscle contraction
Regulates: positively regulates colon smooth muscle contraction
